Gene list: RAPGEF5 human tf ARCHS4 coexpression
Species: Homo sapiens
Database: Enrichr library ARCHS4 TFs Coexp
Set type: genes whose expression correlates most with the named gene across public RNA-seq samples
Resource: http://amp.pharm.mssm.edu/archs4

Genes (299):
ABCA2, ADAM11, ADAM22, ADCY1, ADORA1, AGAP2, AJAP1, AK5, AKAP11, ANK2, ANO3, APBA1, APLP1, ARHGAP21, ARHGAP32, ARHGEF25, ARNT2, ASPNAT, ATP1A2, ATP1A3, ATP1B1, ATP2B2, ATP2B3, ATP8A1, ATP9A,
ATRNL1, B3GAT1, BCAS1, BRSK1, BSN, CA11, CABP1, CADM2, CADM3, CADPS2, CALM1, CALM3, CALN1, CAMK2A, CAMK2B, CAMK2N1, CAMKK2, CARNS1, CASKIN1, CDK18, CDR1, CEND1, CHN1, CHRM1, CIT,
CLCN4, CLIP3, CLSTN1, CLSTN3, CLVS2, CNDP1, CNKSR2, CNP, CNTN1, CNTNAP1, CNTNAP4, COBL, CPLX1, CPLX2, CTNND2, DAAM2, DBNDD2, DDN, DIRAS2, DLG2, DLG4, DLGAP1, DNAJB2, DNAJC6, DNM1,
DNM3, DOCK3, DOCK4, DOCK9, DST, DTNA, EDIL3, EPB41L1, EPB41L3, ERMN, ETNPPL, FAIM2, FAM131B, FAM163B, FAM168A, FGF1, FMNL2, FRMPD4, GABBR1, GABRA1, GABRA4, GABRD, GABRG1, GAS7, GNAO1,
GPR158, GPR37, GPRC5B, GRIN1, GRIN2A, GRIN2C, GRM5, HAPLN2, HCN2, HIPK2, HPCA, HPCAL4, HSPA12A, HSPA2, IDS, IQSEC3, JAKMIP3, JPH3, JPH4, KALRN, KBTBD11, KCNA1, KCNA2, KCNC2, KCNH1,
KCNJ10, KCNJ4, KCNJ9, KCNQ2, KCNS1, KCNS2, KCNT1, KIAA0513, KIAA1549L, KIF1A, KIF1B, KIF5A, KNDC1, LANCL1, LGI3, LMTK1, LONRF2, LRP1B, LRTM2, LYNX1, MAG, MAP1A, MAP6D1, MAPK4, MAPK8IP1,
MAPK8IP2, MAPK8IP3, MBNL2, MBP, MCF2L, MOBP, MOG, MRTFB, MTURN, MTUS1, MYO5A, MYRF, MYRIP, NACC2, NALCN, NAPB, NCDN, NCS1, NDRG2, NDRG4, NECAB1, NFASC, NGEF, NPTXR, NRXN2,
NXPH3, OLFM1, OPALIN, OPCML, OTUD7A, PACSIN1, PAFAH1B1, PAQR6, PCDHGC5, PDZD4, PEG3, PEX5L, PHF24, PHYHIP, PI4KA, PITPNM3, PKD1, PKP4, PLCB1, PLEKHB1, PLEKHH1, PNMA8B, PPFIA4, PPP2R2C, PPP3R1,
PREPL, PRKAR1B, PRKCE, PRKCZ, PRR18, PSD, PSD3, PTGDS, PTPRD, PURA, QDPR, QKI, RAB11FIP4, RAB3A, RAB6B, RAP1GAP, RAPGEF4, RASGRF1, RASGRF2, RBFOX1, RIMS3, RP5-1187M17.10, RPH3A, RUNDC3A, SCAMP5,
SCD5, SCN2A, SCN2B, SCN4B, SCN8A, SEC14L5, SECISBP2L, SEPTIN4, SEPTIN5, SEPTIN8, SHC3, SLAIN1, SLC12A5, SLC17A7, SLC1A2, SLC22A17, SLC24A2, SLC25A23, SLC6A17, SLC6A7, SLC8A2, SNAP25, SNAP91, SNCB, SNPH,
SORT1, SPARCL1, SPOCK1, SPOCK3, SPTAN1, SPTBN1, SPTBN4, SRCIN1, ST8SIA3, STX1B, STXBP1, STXBP5L, SULT4A1, SV2A, SV2B, SYN1, SYN2, SYNE1, SYNGR1, SYNJ1, SYNPR, SYP, SYT1, SYT11, TEF,
THRA, TMEM144, TMEM151A, TMEM151B, TMEM235, TMEM278, TMOD2, TP53INP2, TPPP, TRIM2, TTBK1, TTLL7, TTYH2, TUBB4A, UGT8, UNC13A, UNC5A, VAMP2, VSNL1, VXN, WDFY3, YWHAG, YWHAH, ZNF365
